ZNFX1 (Homo sapiens): relations recorded in curated interaction databases

ZNFX1 interacts with AMZ2 (IntAct/BioGRID) [PMID 26496610]; AURKA (BioGRID) [PMID 32989298]; B4GALT2 (BioGRID) [PMID 33961781]; BAG2 (BioGRID) [PMID 33961781]; CDK4 (IntAct/BioGRID) [PMID 26496610]; CIB2 (BioGRID) [PMID 33961781]; CREBBP (BioGRID) [PMID 28680062]; CRYBB3 (BioGRID) [PMID 33961781]; CSDE1 (IntAct/BioGRID) [PMID 26496610, 29395067]; CTAG1A (BioGRID) [PMID 33961781]; CTAG1B (BioGRID) [PMID 33961781]; CUL3 (BioGRID) [PMID 35563538]; CXXC4 (IntAct/BioGRID) [PMID 26496610]; DDX27 (IntAct/BioGRID) [PMID 26496610]; DNAJA2 (BioGRID) [PMID 33961781]; DRC1 (IntAct/BioGRID) [PMID 26496610]; DROSHA (IntAct/BioGRID) [PMID 26496610]; DSCR9 (IntAct) [PMID 35914814]; DVL2 (BioGRID) [PMID 34299191]; ENO1 (BioGRID) [PMID 22658674]; FAM167A (BioGRID) [PMID 33961781]; FBXW5 (BioGRID) [PMID 33961781]; FYN (IntAct/BioGRID) [PMID 26496610]; HSF2 (IntAct/BioGRID) [PMID 26496610]; IMP3 (IntAct/BioGRID) [PMID 26496610].
ZNFX1 interacts with KLHL14 (BioGRID) [PMID 33961781]; LACTB (IntAct/BioGRID) [PMID 26496610]; LRRC31 (BioGRID) [PMID 33005030]; MAP2K2 (BioGRID) [PMID 33961781]; MEGF10 (IntAct) [PMID 12421765, 14681467]; MIEF1 (IntAct/BioGRID) [PMID 26496610]; MOV10 (BioGRID) [PMID 22658674]; MRPS17 (BioGRID) [PMID 33961781]; NR3C1 (BioGRID) [PMID 31182584]; NXF1 (BioGRID) [PMID 22658674]; OS9 (IntAct/BioGRID) [PMID 28514442]; PCDH1 (IntAct/BioGRID) [PMID 26496610]; PDK1 (IntAct/BioGRID) [PMID 26496610]; PIP4P1 (BioGRID) [PMID 33961781]; PURG (BioGRID) [PMID 33961781]; RBMS2 (BioGRID) [PMID 33961781]; RIGI (BioGRID) [PMID 32513696]; RIOK1 (BioGRID) [PMID 21081503]; SCAF11 (IntAct/BioGRID) [PMID 26496610]; SF3B3 (BioGRID) [PMID 33961781]; SHMT2 (BioGRID) [PMID 22658674]; SS18L2 (IntAct/BioGRID) [PMID 26496610]; STRAP (IntAct/BioGRID) [PMID 28514442, 33961781]; SULT1C4 (BioGRID) [PMID 33961781]; TRIM31 (BioGRID) [PMID 34650049].
ZNFX1 interacts with TRIM67 (BioGRID) [PMID 36215168]; TUBA1C (IntAct/BioGRID) [PMID 26496610]; UBE2D1 (IntAct) [PMID 19549727]; UBE2D2 (IntAct) [PMID 19549727]; UBE2D4 (IntAct) [PMID 19549727]; UBXN6 (BioGRID) [PMID 33961781]; UGGT1 (IntAct/BioGRID) [PMID 26496610]; UPP1 (BioGRID) [PMID 33961781]; VIRMA (BioGRID) [PMID 29507755]; WDR5 (BioGRID) [PMID 33022573]; XPO1 (BioGRID) [PMID 26673895].